# N-acetyl-L-aspartate-L-glutamate ligase activity

Organism: Gallus gallus
Source: Gene Ontology annotations
Aspect: molecular function
Evidence codes: IBA biological aspect of ancestor; IEA electronic annotation

Catalysis of the reaction: ATP + N-acetyl-L-aspartate + L-glutamate = ADP + phosphate + N-acetylaspartyl-glutamate.

Genes annotated directly (1):
- RIMKLB (ribosomal modification protein rimK like family member B): enables, IBA; IEA

Identifier: GO:0072590
Parent terms: is a ligase activity, forming carbon-nitrogen bonds
